# TRIT1 human tf ARCHS4 coexpression

Organism: Homo sapiens
Source: Enrichr library ARCHS4 TFs Coexp
Set type: genes whose expression correlates most with the named gene across public RNA-seq samples
Resource: http://amp.pharm.mssm.edu/archs4

Genes (299):
GLO1, GOPC, PSMD14, AQP11, SNRPE, SNRPC, RP11-79D8.2, ZNF714, CWC27, NFYC, ZNF391, PUM3, KIF2C, DDX52, EPRS1, HNRNPA1, EEF1B2P8, GART, CHEK1, FBXO5, ZKSCAN8, WDR3, DEPDC1B, RNF138, CDC45,
GAN, WDR75, HAUS1, RPL12P41, EIF3I, CCT3, PRDX1, HNRNPC, DPM1, LDHB, SSBP1, CCT6A, PSMA4, VWDE, CCDC138, STRBP, MTFR1, MPHOSPH10, PRDX6, IPO11, MRTO4, GMPS, USP44, EXOSC7, NPAP1P3,
CSE1L, UROD, FDFT1, BCCIP, OLA1, RAB40C, CCNG1, OLFM5P, PSMB5, HNRNPDL, COA4, PARPBP, C4orf46, HNRNPR, CKS1B, MRPL13, CT55, RPS4X, ATP5PDP2, MFAP2, PCNP, TCP1, LSM5, RAN, ERCC6L,
XPO5, TCERG1, SSB, CTPS1, PSMA1, NAA15, ZRANB2, PRDX3, RPL15, USP45, PTBP2, VRK1, H2AZ1, TEX10, LARS2, SETMAR, TTC14, MRPS10, IMPDH2, TSR1, CDC25A, RP11-419N10.5, LRRC1, RPS3A, NAE1,
FUBP1, TBPL1, POLR3G, ZNF586, NAP1L1, TRIAP1, RFC5, PWWP2A, RPL7P35, BCAT1, ZNF770, RP11-321N4.5, SLCO1C1, TARS1, CCT2, XRCC5, ATP5F1C, CYP4F35P, DDX50, NOC4L, PPP1CC, DKC1, NACA, CCT8, DDX21,
PRPF40A, NR6A1, NUDT21, C11orf58, SRRM1, GEMIN2, GOLGA6L9, TIMCC, RARS1, SNX5, LCE1E, FASTKD1, NPM1, EIF3E, TAF7, RBIS, CLGN, GTF2H2, CCT4, NIFK, HNRNPH2, PIN1P1, DCAF13, CPSF3, WDR12,
FAIM, PSMA2, SINHCAF, NOLC1, NOB1, DEPDC4, CTA-253N17.1, VENTXP3, MRPS27, ZNF681, CCT7, PSAT1, RPL5, PSMA3, UTP11, DHX33, SUV39H2, TAF9, PUS7, BLM, NACAP7, BUB1, SALL4, PA2G4, IDH1,
GBA1LP, NME1, CSNK2A1, ILF2, GTPBP4, RPLP0, MAK16, RP11-512F24.1, RNF7, SKA3, RFC3, NUP37, AADACL2, RFC4, KRABD4, SYNCRIP, CLRN1, NDC1, RP11-7G12.1, NPM3, SNRNP40, VDAC2, ZIC2, MFAP1, TPI1P2,
PHF6, OR51B5, GLRX3, GDI2, DPY30, CXADR, ORC5, ABCE1, ZNF626, PAICS, MRPL15, NOP58, CBR3, LTV1, ASNS, CNIH4, MRPL39, RBMX, FUNDC1, SAMD13, CREBZF, DLD, HDAC2, SLC16A1, CKS2,
RP11-98D18.7, TOPBP1, PPIL4, L3MBTL3, EXO1, SUPT16H, NMU, SASS6, ATIC, BAG4, SCMH1, SUMO2, ORC1, RP11-462B18.1, UQCRH, ATP5F1CP1, RAD51AP1, RPL10A, GJA1, NUP54, SMARCA5, CICP16, AC004980.9, NCAPG, RPL11P5,
RPS24P7, DPY19L3, ZMYND8, WDHD1, PFDN4, OIP5, SF3A3, CHD7, SRP9, CDC123, ATP5PO, CTCFL, ZNF181, LSM12, EXOC3L2, CCNB1, HELLS, MRPL50, MSH6, SSX1, CDC20, ADH5, ZNF595, BRIX1, DENND6A,
SUMO1, GTF2F2, CDCA8, CTC-498M16.3, SLC25A5, EIF3M, ABCB10P4, EEF1E1, HSPD1, MSH2, HSP90AB1, GMNN, MAD2L1, KICS2, EIF3H, RPF2, GTF2H2C_2, OR8B7P, WDR43, PYCR1, CCT5, ESF1, SPAG5, PRAME
